Organism: Homo sapiens
Source: Enrichr library Rummagene transcription factors
Set type: gene sets mined from supplementary tables of open-access papers
Resource: https://rummagene.com/

Genes (50):
- KLHL25 (kelch like family member 25)
- POLG (DNA polymerase gamma, catalytic subunit)
- PDE8A (phosphodiesterase 8A)
- HDDC3 (HD domain containing 3)
- FES (FES proto-oncogene, tyrosine kinase)
- MESP2 (mesoderm posterior bHLH transcription factor 2)
- IQGAP1 (IQ motif containing GTPase activating protein 1)
- FURIN (furin, paired basic amino acid cleaving enzyme)
- PEX11A (peroxisomal biogenesis factor 11 alpha)
- UNC45A (unc-45 myosin chaperone A)
- DET1 (DET1 partner of COP1 E3 ubiquitin ligase)
- AP3S2 (adaptor related protein complex 3 subunit sigma 2)
- ABHD2 (abhydrolase domain containing 2, acylglycerol lipase)
- ZNF710 (zinc finger protein 710)
- AEN (apoptosis enhancing nuclease)
- CRTC3 (CREB regulated transcription coactivator 3)
- ACAN (aggrecan)
- ALPK3 (alpha kinase 3)
- GDPGP1 (GDP-D-glucose phosphorylase 1)
- SEMA4B (semaphorin 4B)
- SV2B (synaptic vesicle glycoprotein 2B)
- NTRK3 (neurotrophic receptor tyrosine kinase 3)
- PLIN1 (perilipin 1)
- IDH2 (isocitrate dehydrogenase (NADP(+)) 2)
- ISG20 (interferon stimulated exonuclease gene 20)
- SLCO3A1 (solute carrier organic anion transporter family member 3A1)
- HAPLN3 (hyaluronan and proteoglycan link protein 3)
- RLBP1 (retinaldehyde binding protein 1)
- MESP1 (mesoderm posterior bHLH transcription factor 1)
- MRPS11 (mitochondrial ribosomal protein S11)
- BLM (BLM RecQ like helicase)
- PRC1 (protein regulator of cytokinesis 1)
- FANCI (FA complementation group I)
- TICRR (TOPBP1 interacting checkpoint and replication regulator)
- AKAP13 (A-kinase anchoring protein 13)
- ANPEP (alanyl aminopeptidase, membrane)
- FAM174B (family with sequence similarity 174 member B)
- RGMA (repulsive guidance molecule BMP co-receptor a)
- WDR93 (WD repeat domain 93)
- MFGE8 (milk fat globule EGF and factor V/VIII domain containing)
- CHD2 (chromodomain helicase DNA binding protein 2)
- AGBL1 (AGBL carboxypeptidase 1)
- MAN2A2 (mannosidase alpha class 2A member 2)
- MCTP2 (multiple C2 and transmembrane domain containing 2)
- ST8SIA2 (ST8 alpha-N-acetyl-neuraminide alpha-2,8-sialyltransferase 2)
- NR2F2 (nuclear receptor subfamily 2 group F member 2)
- VPS33B (VPS33B late endosome and lysosome associated)
- RHCG (Rh family C glycoprotein)
- SLC28A1 (solute carrier family 28 member 1)
- ARPIN (actin related protein 2/3 complex inhibitor)

Set: PMC7825356-8844261.f3.docx-6-ZNF592 ZNF592
Study: PMC7825356
